Organism: Rattus norvegicus
Source: Gene Ontology annotations
Aspect: biological process
Evidence codes: ISO sequence orthology

Genes annotated directly (1):
- Tlr9 (toll-like receptor 9): acts upstream of or within, ISO

GO term: cellular response to chloroquine
Any process that results in a change in state or activity of a cell (in terms of movement, secretion, enzyme production, gene expression, etc.) as a result of a chloroquine stimulus.
Identifier: GO:1902350
Parent terms: is a cellular response to nitrogen compound; is a response to chloroquine
